# gene expression level reduced WBPhenotype:0000134

Organism: Caenorhabditis elegans
Source: WormEnrichr library RNAi Phenotypes WormBase 2018
Set type: genes associated with a phenotype

Genes (24):
- adt-2 (A disintegrin and metalloproteinase with thrombospondin motifs adt-2;Peptidase M12B domain-containing protein)
- aha-1 (Aryl hydrocarbon receptor nuclear translocator homolog)
- apl-1 (Amyloid-beta-like protein)
- bir-1 (Chromosomal passenger complex protein bir-1)
- ceh-16 (Homeobox protein engrailed-like ceh-16)
- clec-178 (C-type lectin domain-containing protein)
- daf-12 (Nuclear hormone receptor HR3;Nuclear hormone receptor family member daf-12)
- daf-16 (Forkhead box protein O)
- daf-2 (Insulin-like receptor subunit beta;Protein kinase domain-containing protein;receptor protein-tyrosine kinase)
- efl-1 (E2F/DP family winged-helix DNA-binding domain-containing protein)
- egl-8 (1-phosphatidylinositol 4,5-bisphosphate phosphodiesterase;1-phosphatidylinositol 4,5-bisphosphate phosphodiesterase beta egl-8;Phosphoinositide phospholipase C)
- elt-2 (Transcription factor elt-2)
- elt-3 (Transcription factor elt-3)
- hif-1 (Hypoxia-inducible factor 1;PAS domain-containing protein)
- lag-1 (Suppressor of hairless protein homolog)
- lin-29 (C2H2-type domain-containing protein;Zinc finger transcription factor lin-29)
- lpd-2 (LiPid Depleted)
- nhr-23 (Nuclear hormone receptor family member nhr-23)
- nhr-25 (Nuclear hormone receptor family member nhr-25)
- sek-1 (Dual specificity mitogen-activated protein kinase kinase sek-1)
- skn-1 (BZIP domain-containing protein;Protein skinhead-1)
- sknr-1 (BZIP domain-containing protein)
- taf-5 (Transcription initiation factor TFIID subunit 5)
- tlf-1 (TATA box-binding protein-like 1)
